microRNA set: epidermal growth factor receptor binding (GO:0005154)
Species: Rattus norvegicus
Database: miEAA, GO Annotations indirect mature

microRNAs (1):
rno-miR-19b-3p
